Transcription factor: Tcf7 (transcription factor 7, T cell specific) (part 1 of 2)
Species: Mus musculus
Database: UniBind robust binding sites
Method: ChIP-seq peaks with a well-placed motif match, within 1000 bases of a transcription start site; from most of the collection's experiments

Genes with a site, most supported first (5800):
Gm28095, Zap70, Elk4, Gm28556, Cd84, A130010J15Rik, Gm33728, ENSMUSG00000037535, Themis, Actr6, Mars1, Itk, Garin3, Grap, Pik3r5, Slfn5, Axin2, ENSMUSG00000085651, Grb2, Septin9, Akap6, ENSMUSG00000088403, Gm26839, Psmc1, Wdr37,
Gm48374, Gm48356, ENSMUSG00000085603, Gm15326, ENSMUSG00000114656, Tgds, Yaf2, Tuba1a, Gm49450, St6gal1, Bcl6, Gm37419, ENSMUSG00000116946, Pim1, Rps14, Slc25a28, BC037704, Gm13293, Ajm1, Ggta1, Psmb7, Gpd2, ENSMUSG00000054181, Sp5, Gm10800,
AI847159, Chmp4b, Gm20490, Gm43073, Gm42939, Ddx20, ENSMUSG00000104579, ENSMUSG00000106095, Gbp3, Gm24468, Dynlt5, Tmem59, Tceanc2, Tut4, Gm42602, Gm42601, Coq2, Gbp9, Gbp8, Gbp4, Pon2, Cnot4, Cd8b1, Smyd1, Tpra1,
Gm20705, Ninj2, Akt2, Mir150, ENSMUSG00000110279, Art2b, Sh2b1, Tial1, Gm32816, ENSMUSG00000098322, Zfp703, Leprotl1, Abhd8, Hsdl1, Gm47034, ENSMUSG00000099025, ENSMUSG00000063543, Pou2af1, Cyb5r4, ENSMUSG00000093598, Zfp445, Cxcr6, Prrg1, Pja1, Taf1,
Sox17, Mrpl15, Tcea1, Gm37509, Ly96, Mcm3, Gm20587, Tmem14a, Ptp4a1, Prim2, 1700001G17Rik, Zfp451, Lman2l, Gm37909, Ankrd39, Tmem131, Mgat4a, ENSMUSG00000089767, Mrpl30, Mitd1, Map4k4, Bivm, Slc39a10, Gm17767, Nab1,
Asnsd1, Gm28551, Asdurf, Pgap1, Hspd1, Hspe1, Mars2, Clk1, Cflar, Casp8, Stradb, Trak2, Fam117b, Eef1b2, Ndufs1, Gm28981, Idh1, Gm29114, ENSMUSG00000093843, Ctdsp1, Zfp142, Bcs1l, Rnf25, Stk36, Cul3,
Dock10, Gm28942, Mir8096, Cab39, Psmd1, Nucleolin, ENSMUSG00000073627, Cops7b, Gm19582, Hjurp, Arl4c, Cops8, Ube2f, Ndufa10, Cops9, Capn10, Rnu4atac, ENSMUSG00000107722, Ccnt2, 2900009J06Rik, Rab3gap1, Zranb3, R3hdm1, Ubxn4, Rassf5,
Ikbke, Ctse, Gm37120, Ptprv, Ptpn7, Csrp1, Gm37552, Gm26781, Ddx59, 9230116N13Rik, ENSMUSG00000104509, Ptprc, Aspm, Tpr, Odr4, Smg7, Dhx9, Acbd6, Cep350, ENSMUSG00000102833, Axdnd1, Ralgps2, ENSMUSG00000049881, Rasal2, Cacybp,
4933417C20Rik, Cenpl, Dars2, Suco, Dnm3, Gorab, Sell, 1700029M03Rik, Sft2d2, Cd247, Gm37982, ENSMUSG00000102909, Nuf2, Hsd17b7, 3110045C21Rik, Tomm40l, Usp21, Dedd, Arhgap30, Usf1, Alyref2, ENSMUSG00000094668, Ly9, Fh1, Sdccag8,
Cep170, Zbtb18, Gm37858, Cox20, ENSMUSG00000086350, ENSMUSG00000096474, Tfb2m, Cnst, Coq8a, Itpkb, ENSMUSG00000055676, Lin9, Mixl1, ENSMUSG00000089429, Disp1, Mia3, Flvcr1, Pacc1, Slc30a1, Utp25, Traf3ip3, Mthfd1l, Akap12, Rmnd1, Dcph1,
Esr1, Mtrf1l, Cnksr3, Lats1, Katna1, B230208H11Rik, ENSMUSG00000112494, Gm37299, Cited2, Txlnb, Gm20655, Abracl, Ccdc28a, ENSMUSG00000096977, Nhsl1, Tnfaip3, Gm48563, Ifngr1, Myb, Cenpw, Zup1, Nt5dc1, ENSMUSG00000046463, Traf3ip2, Gm16364,
Gm31992, Rpf2, ENSMUSG00000065870, Snord3a, Wasf1, Cdc40, Fig4, Ak9, Gm48670, Gm48671, Cd24a, Gopc, Asf1a, Mcm9, Msl3l2, Anapc16, Ascc1, Psap, Eif4ebp2, Gm31763, Egr2, Zfp365, Cdk1, Gm46234, Gstt2,
Gm5134, Zfp280b, Cfap410, Hacl2, 2610008E11Rik, Cdc34, Arid3a, ENSMUSG00000095615, Mbd3, Tcf3, Csnk1g2, Ap3d1, Oaz1, Timm13, Map2k2, Pias4, Eef2, Tjp3, Ncln, Zfp873, Uqcc6, Nfyb, Ric8b, ENSMUSG00000112326, Ascl4,
Bltp3b, Gm32468, Plxnc1, Nudt4, Gm33377, Dusp6, Gm15663, Osbpl8, Tbc1d15, Rab21, Kcnmb4os2, Cnot2, Gm31593, Gm47899, ENSMUSG00000112458, Saxo6, Dyrk2, ENSMUSG00000112402, Gm33677, Irak3, Rassf3, ENSMUSG00000112417, Usp15, ENSMUSG00000099088, Gm4129,
Mbd6, ENSMUSG00000092593, Atp5f1b, ENSMUSG00000111947, Pan2, Cnpy2, Coq10a, Myl6b, Gm29585, Esyt1, Dnajc14, Tespa1, Patz1, Pik3ip1, Gm12592, Smtn, Nf2, Ewsr1, Rhbdd3, Znrf3, Xbp1, Polm, Pold2, Nudcd3, A730071L15Rik,
Ccm2, Tbrg4, Gm11998, Ikzf1, Sec61g, Fbxo48, Eldr, Ppp3r1, Etaa1, ENSMUSG00000086468, Spred2, Rab1a, Cep68, Slc1a4, ENSMUSG00000092626, Commd1, Commd1b, Pus10, Pex13, Rel, Papolg, ENSMUSG00000084769, ENSMUSG00000055010, Rps27a, Clhc1,
Sptbn1, Chac2, Bod1, Nsg2, Il9r, Stk10, Fbxw11, Fgf18, Npm1, Dock2, Pank3, Pwwp2a, Rnf145, Ebf1, Gm37695, Mgat1, Sar1b, Skp1, Pdlim4, Rapgef6, Tnip1, Slc36a3os, Rai1, Alkbh5, Dhrs7b,
Usp22, Lrrc75a, Mmgt2, Gm10428, ENSMUSG00000086674, Tvp23b, Gm12291, Elac2, Mpdu1, Mir1934, Plscr3, Txndc17, 4933427D14Rik, Gm57849, Zzef1, Cyb5d2, Cluh, Pafah1b1, Mnt, ENSMUSG00000106179, Mir22hg, Myo1c, Timm22, Gosr1, Myo18a,
Phf12, Supt6, Sdf2, Ift20, Tnfaip1, Evi2b, Rhot1, 5730455P16Rik, Zfp207, C030013C21Rik, Rad51d, Fndc8, Slfn10, Slfn2, Slfn1, Znhit3, Med13, Mmd, Utp18, Mbtd1, Kat7, Gm11520, Fam117a, Gm11521, Slc35b1,
Gm29477, Phospho1, ENSMUSG00000099107, ENSMUSG00000099133, Skap1, ENSMUSG00000075586, Snx11, Tbx21, Arhgap23, Pip4k2b, Mir8102, Cwc25, Snora21, Rpl23, Lasp1, Arl5c, Ormdl3, Lrrc3c, Psmd3, ENSMUSG00000085955, Rara, Top2a, Ccr7, Cnp, Dnajc7,
Nkiras2, Ghdc, Stat5a, Stat3, Atp6v0a1, Coasy, Coa3, Cntd1, Rpl27, Ifi35, Rdm1, ENSMUSG00000065767, Hrob, Tmub2, Atxn7l3, Slc25a39, Nmt1, Spata32, Dcaf7, Ddx42, Ccdc47, Smarcd2, Tex2, Pecam1, Milr1,
Ddx5, Nol11, Arsg, Slc16a6, Map2k6, Gm11674, Rpl38, Sumo2, Tsen54, Caskin2, Recql5, Sap30bp, Unk, Ubald2, Snhg16, Snord1c, Tha1, Cant1, Endov, A930037H05Rik, Rptor, Rptoros, ENSMUSG00000043993, Sirt7, Mir6936,
Mafg, Aspscr1, Dus1l, Ccdc57, Narf, Adcy3, Ttc32, Mycn, Lpin1, Cpsf3, ENSMUSG00000062352, Ywhaq, Gm4419, Taf1b, Rrm2, Mboat2, 2900060N12Rik, Id2, Gm48905, Cog5, Hbp1, Atxn7l1, Polr1f, Tspan13, Etv1,
Lsmem1, Gm17056, Hectd1, Sptssa, Ralgapa1, ENSMUSG00000046747, ENSMUSG00000092949, Rps29, ENSMUSG00000099021, ENSMUSG00000105788, ENSMUSG00000106279, Nemf, ENSMUSG00000112950, Psma3, Timm9, 2700049A03Rik, Jkamp, L3hypdh, Mnat1, Ppp2r5e, Mthfd1, Gm47525, Zfyve26, Gm47766, Med6,
Acot2, Mideas, Ptgr2, Fam161b, Coq6, Rnf113a2, Isca2, Npc2, Fcf1, Arel1, Ylpm1, Acyp1, Gpatch2l, Sptlc2, Efcab11, Dglucy, Ccdc88c, Ppp4r3a, D130020L05Rik, ENSMUSG00000095174, Dicer1, Vrk1, Gm16085, 4930465M20Rik, Bcl11b,
Setd3, Ccdc85c, Evl, Yy1, Gm34220, Ppp2r5c, Gm19605, Trmt61a, Coa8, Bag5, Cdca4, ENSMUSG00000094689, Zfp386, Dync2i1, Tasor2, Net1, Heatr1, ENSMUSG00000077802, Psma2, Mrpl32, Zscan12, H3c10, ENSMUSG00000105014, H4c11, H1f5,
H2bc22, H2ac22, ENSMUSG00000106281, Zfp184, Gm11280, H4c9, C230035I16Rik, Btn1a1, H4c8, Gm11335, H2bc4, H2ac6, Hfe, Gm11338, H1f2, H2bc3, H2ac5-ps, ENSMUSG00000106595, ENSMUSG00000106203, H3c2, H4c2, ENSMUSG00000075029, H3c1, Cmah, ENSMUSG00000084788,
Ripor2, BC005537, Acot13, Tdp2, Gm47065, Tubb2b, Prpf4b, ENSMUSG00000113170, F13a1, Rreb1, Smim13, Nedd9, Gm26877, ENSMUSG00000114585, Jarid2, Mylip, Dek, ENSMUSG00000114681, Fgd3, Rnf44, Rgs14, B4galt7, Pcbd2, Klhl3, Qng1,
Hnrnpk, Rmi1, Zfp1008, ENSMUSG00000095020, Fbp1, Zfp367, Gm47513, Slc71a2, ENSMUSG00000110393, Gm28557, Zfp458, Zfp595, ENSMUSG00000044081, Zfp65, Ndufs6, Mrpl36, Cep72, Gm47467, Erap1, Ssbp2, Msh3, Dhfr, Tent2, Jmy, Iqgap2,
Enc1, Ankra2, Utp15, Ccdc125, Srek1, Trappc13, Trim23, Shld3, ENSMUSG00000114534, Pde4d, Mir1904, Ankrd55, Gm48876, Mir449c, Cdc20b, Gpx8, Gzma, Pelo, Gm10734, 4833420G17Rik, ENSMUSG00000025450, Oxsm, Gm47794, Gm7084, Saysd1,
Rps24, Gm32307, Ppif, Anxa11, Hesx1, Arhgef3, Gm49616, Pbrm1, Gnl3, ENSMUSG00000057606, Hacl1, Btd, Gm49387, Ankrd28, Gm49024, Gm21010, Txndc16, Gpr137c, Cdkn3, Gm10371, Gm49132, Gm49134, Ktn1, Naa30, Zfp219,
Gm49086, Mettl3, Trav1, Trav12-4, Dad1, Abhd4, Haus4, Ajuba, Cdh24, Acin1, 1700123O20Rik, Homez, Ngdn, Dcaf11, ENSMUSG00000053588, Ipo4, Ripk3, Cryl1, Rcbtb1, Mtmr6, Tnfrsf19, Dleu2, ENSMUSG00000097997, ENSMUSG00000098626, Gm37820,
Rnaseh2b, ENSMUSG00000084465, Fdft1, Zfp395, Nuggc, Pbk, Trim35, 1700001G11Rik, Bin3, Reep4, Xpo7, Lpar6, Rb1, Gm30246, Epsti1, Gm49028, Kbtbd6, Elf1, Sugt1, Mzt1, 4930449E01Rik, ENSMUSG00000077661, Gm9395, Gpr183, Tmtc4,
Selenop, Card6, Spef2, Sub1, Drosha, 6030458C11Rik, Zfp622, Ywhaz, Ncald, Oxr1, Trps1, Mir1907, Dscc1, Fbxo32, Gm15943, Tyw2, Asap1, Sla, Ndrg1, ENSMUSG00000091412, St3gal1, Trappc9, Eef1d, Tigd5, Plec,
Kifc2, Zftraf1, Zfp7, Gm49527, Gm26329, C1qtnf6, Gm36738, Mfng, Gcat, Mir1943, Josd1, Gtpbp1, Gm16575, Atf4, Gm23220, Aco2, Phf5a, Xrcc6, Snu13, Poldip3, Rnu12, Tspo, Parvg, Gm22890, 5031439G07Rik,
ENSMUSG00000086424, Hdac10, ENSMUSG00000116190, Ano6, ENSMUSG00000097643, 4833422M21Rik, Gm41392, Pced1b, Rpap3, Endou, Gm25668, Pfkm, Senp1, ENSMUSG00000097150, Kmt2d, Lmbr1l, Tmbim6, Gm25897, Galnt6, I730030J21Rik, Prr13, Tfap4, Ubald1, Anks3, Dnaaf8,
Glyr1, Ubn1, ENSMUSG00000087384, Parn, Rrn3, Nde1, Marf1, Mzt2, Yars2, Smpd4, B3gnt5, A930003A15Rik, ENSMUSG00000099233, Gm49598, Klhl6, Klhl24, Ap2m1, 2510009E07Rik, Gm49607, Senp2, Tra2b, Lpp, Lsg1, Xxylt1, Pigz,
Gm49731, Pigx, Cep19, Nrros, Ubxn7, Tnk2os, Iqcg, Rpl35a, Zfp148, Slc49a4, Hspbap1, Parp9, Dtx3l, Eaf2, Golgb1, Gm49599, Hcls1, Gsk3b, 4932412D23Rik, Tigit, Gm49735, Usf3, Sidt1, Gtpbp8, Btla,
Plcxd2, Cd96, Trat1, Cd47, Nfkbiz, Tomm70a, Chmp2b, Hspa13, Nrip1, Gm45029, Gm49604, Paxbp1, 4931406G06Rik, ENSMUSG00000116782, Ifnar1, Gart, Son, Itsn1, Cryzl1, Mrps6, Slc5a3, Gm49711, Smim11, Rcan1, Runx1,
Zbtb21, Tfb1m, 1700102H20Rik, Tmem242, Synj2, Sft2d1, 4930506C21Rik, Gm49987, T2, Pde10a, Mrpl18, Tcp1, ENSMUSG00000085705, Psmb1, Zfp677, Zfp946, Srrm2, Gm15947, Ccnf, Pgp, Traf7, Snord60, Rab26os, Tsc2, Nthl1,
Tbl3, Uqcc4, Jmjd8, Luc7l, Cuta, Ggnbp1, Lemd2, Ppil1, Gm50068, BC004004, Mtch1, Gm26885, Tmem217, Btbd9, Gm50240, Glo1, Ubash3a, Zfp870, Cyp4f13, H2-T22, Gm6034, Cdc5l, B230354K17Rik, Aars2, Nfkbie,
Polh, Xpo5, Polr1c, Yipf3, Gm47119, Mrpl2, Klc4, Ppp2r5d, Gm20517, Bysl, Med20, Gm20596, Rftn1, Satb1, Gm41600, Rab5a, Mpnd, Hdgfl2, Dpp9, Fem1a, Plin3, Ptprs, Safb2, Safb, Ranbp3,
Slc25a23, Man2a1, Ndufv2, ENSMUSG00000117069, ENSMUSG00000073374, Tgif1, Spast, Slc30a6, Birc6, Ttc27, Prkd3, Cdc42ep3, Gm17315, Gemin6, Lrpprc, Ttc7, 4833418N02Rik, Crem, Gm7400, Mtpap, Gm50064, Epc1, Mir1893, Gm28529, Thoc1,
Rock1, Gm50033, Gm49968, Riok3, Kctd1, Gm50035, Mapre2, Pik3c3, Ercc3, Wdr36, Camk4, ENSMUSG00000097710, Srp19, Smim33, Pura, Pcdhgc3, Gm50122, Diaph1, Gm15334, Fem1c, Dmxl1, Tnfaip8, ENSMUSG00000086600, Cep120, Phax,
Aldh7a1, Rbm22, Csnk1a1, Gm50228, Sec11c, Chmp1b, Gm50169, Psmg2, Cep76, 4930546C10Rik, Tcf4, Ctif, Katnal2, Haus1, Gm50424, Tshz1, Cndp2, Ppp6r3, Kmt5b, Ndufs8, Ndufv1, Pcx, Rbm4, Sart1, ENSMUSG00000117959,
Mus81, ENSMUSG00000117966, Cfl1, Kat5, Fam89b, Malat1, ENSMUSG00000043488, Neat1, ENSMUSG00000098543, ENSMUSG00000098974, ENSMUSG00000098986, Frmd8, Cdca5, Zfpl1, Snx15, Arl2, Rasgrp2, Ppp1r14b, Dnajc4, Naa40, Slc3a2, Nxf1, Ubxn1, Uqcc3, Ints5,
Eef1g, Asrgl1, ENSMUSG00000024658, Tmem138, Cyb561a3, 4930524O05Rik, Vps37c, Cd5, ENSMUSG00000099757, Osbp, Lpxn, Cep78, C130060C02Rik, Fxn, Pip5k1bos, Pip5k1b, Smarca2, Rfx3, Ak3, Cd274, Rpl9-ps6, Papss2, Atad1, Stambpl1, Lipa,
Ifit2, Kif20b, Tnks2, Btaf1, Sorbs1, Gm27042, Tm9sf3, Zdhhc16, Exosc1, Hps1, Gm16244, Got1, Bloc1s2, Hif1an, Slf2, Mrpl43, Twnk, ENSMUSG00000117848, Npm3, Gm15491, Ldb1, Nolc1, Cuedc2, Sufu, Cnnm2,
Nt5c2, Pdcd11, Atp5mk, Sfr1, ENSMUSG00000092966, Itprip, Add3, Smndc1, ENSMUSG00000117768, ENSMUSG00000097636, Dusp5, Gm50394, Pdcd4, Shoc2, Bbip1, Ccdc186, Ablim1, ENSMUSG00000117871, ENSMUSG00000110210, ENSMUSG00000092655, Cacul1, Dclre1c, Gm13185, Upf2, Celf2,
Gm13256, Atp5f1c, Kin, Sfmbt2, Gm13261, Prkcq, Gm37520, Stam, Stamos, Arl5b, Nsun6, Nebl, Gm13343, Abi1, Tubb4b, Ndor1, Tmem203, Anapc2, Ssna1, Man1b1, Phpt1, Snora17, Snhg7os, Cacfd1, Adamtsl2,
Coq4, Trub2, Dync2i2, Set, Zdhhc12, Kyat1, Dolpp1, Cstad, Abl1, Nup214, ENSMUSG00000090157, Prrc2b, Eeig1, Snora65, Nron, Rab14, Rc3h2, Mir181a-2, Ppp6c, Arhgap15, ENSMUSG00000084938, 4930555B11Rik, Ly75, Rbms1, Tbr1,
Dpp4, Spc25, Fastkd1, Dcaf17, Mettl8, Itga6, Pdk1, Sp9, Atf2, Hnrnpa3, Gm24574, Ift70a1, Itga4, Calcrl, Selenoh, Timm10, Slc43a1, Fnbp4, Kbtbd4, Ndufs3, Ckap5, Ambra1, Phf21a, Accs, Hsd17b12,
ENSMUSG00000085110, Caprin1, Ccdc34, Scg5, Arhgap11a, Cdin1, Gm13977, Gm13982, Fsip1, ENSMUSG00000084028, Inafm2, Rmdn3, Oip5os1, Rtf1, Gm25857, Itpka, Mga, Haus2, Lrrc57, B2m, Trim69, Sord, Duoxa1, Shf, ENSMUSG00000081219,
Ctxn2, Galk2, Atp8b4, Morrbid, Anapc1, Tmem87b, Chchd5, Gm14029, Ckap2l, Gm14023, ENSMUSG00000077004, Ap5s1, Cds2, Shld1, Mcm8, Trmt6, Ndufaf5, Esf1, Polr3f, Dzank1, Crnkl1, Cfap61, Xrn2, Gzf1, Entpd6,
Gins1, Psmf1, Fam110a, Tpx2, Pdrg1, Pxmp4, Eif2s2, Ahcy, ENSMUSG00000109877, Edem2, Ergic3, 6430550D23Rik, Tgif2, 5730471H19Rik, Samhd1, Rbl1, Src, Ctnnbl1, Tti1, Rprd1b, Dhx35, Mafb, Top1, Chd6, Gm45447,
Ywhab, Pigt, Dnttip1, Wfdc3, Ube2c, ENSMUSG00000086453, Zswim1, Ctsa, Neurl2, Zmynd8, Prex1, Atp9a, Zfp64, Zfp217, Aurka, Cstf1, Cass4, Bmp7, Rbm38, Rab22a, Ppp4r1l-ps, Gnas, Slco4a1, Ppdpf, Prpf6,
Polr3k, ENSMUSG00000088229, C030034L19Rik, Gm17806, ENSMUSG00000088004, Lrrcc1, ENSMUSG00000082766, Hltf, Mir7007, Tbl1xr1, Tnik, Eif5a2, 1700112D23Rik, Mynn, Dcun1d1, ENSMUSG00000085655, Anxa5, 1810062G17Rik, Mir7009, Gm5148, ENSMUSG00000106441, Gm7815, Plk4, Jade1, ENSMUSG00000102895,
ENSMUSG00000103012, Elf2, Setd7, Nhlrc3, Proser1, P2ry12, Mbnl1, Trim59, Kpna4, Serpini1, Pdcd10, Gm25846, Tmem131l, ENSMUSG00000074513, Gatb, ENSMUSG00000085527, Prcc, Mrpl24, Nes, Mef2d, Glmp, Ssr2, Arhgef2, Ash1l, Dap3,
Clk2, Mtx1, Atp8b2, Jtb, Gatad2b, Ilf2, Rorc, Gm38411, Lingo4, Pi4kb, Pip5k1a, Lysmd1, Scnm1, Cdc42se1, Mllt11, Mindy1, Mcl1, Aph1a, Anp32e, Bola1, H2bc21, H2ac20, H4c14, Gm38227, Pex11b,
Gm42957, Cd160, Bcl9, Chd1l, Gm43075, Fmo5, Hmgcs2, Sike1, Nras, Lrig2, Rap1a, ENSMUSG00000104835, AI504432, Rbm15, ENSMUSG00000088185, Gm43435, Prpf38b, Alg14, Gm42928, Gm42929, Usp53, Gm43006, Sec24b, Lef1, Lef1os1,
Gm42449, Papss1, Eif4e, Mir1956, Gm43723, Gtf2b, Rpf1, Pigk, ENSMUSG00000090163, Wls, Tox, Gm11827, Trp53inp1, Gm11822, Rad54b, Otud6b, Usp45, Mdn1, ENSMUSG00000081592, Rragd, Ube2j1, 4933421O10Rik, Akirin2, Zfp292, C9orf72,
ENSMUSG00000084828, Tzmp1, Dnaja1, Mir207, Bag1, Chmp5, Nol6, Ubap2, Dctn3, Fancg, Atosb, ENSMUSG00000096974, Sit1, Rnf38, Dcaf10, Shb, Tbc1d2, Gm568, Galnt12, Col15a1, Smc2, Smc2os, Fktn, ENSMUSG00000082111, Tmem245,
Zkscan16, Hsdl2, Slc31a1, Fkbp15, Whrn, Atp6v1g1, Dmac1, Mllt3, Gm12631, Focad, Mir491, Itgb3bp, Dnajc6, Pde4b, Gm12709, Mier1, Dnai4, Gm37253, Ndc1, Czib, 4930407G08Rik, Scp2, Btf3l4, Txndc12, Osbpl9,
Cdkn2c, Bend5, Mast2, Ipp, Tesk2, Plk3, Med8, Szt2, Ccdc30, Nfyc, Macf1, Mycbp, Sf3a3, Cdca8, Airim, Lsm10, Zmym4, Sfpq, Zmym1, Smim12, ENSMUSG00000077323, Gm28872, Dnajc8, Ppp1r8, Wasf2,
Sytl1, Gpn2, Pigv, Arid1a, Cep85, Stmn1, ENSMUSG00000092812, Aunip, Clic4, Rcan3, Cnr2, Lypla2, Zfp46, Kdm1a, ENSMUSG00000101493, Mul1, Tmco4, Szrd1, ENSMUSG00000048406, Dffb, Cep104, Faap20, Nadk, Slc35e2, Cdk11b,
Gm16023, Ints11, Cptp, Dbf4, Slc25a40, Fam185a, Ccdc146, A930003O13Rik, Kmt2e, Cdk5, Abcf2, Prkag2, Kmt2c, Selenoi, Cenpa, Eif2b4, Snx17, Mrpl33, Rbks, Babam2, Ppp1cb, Gm43312, Uvssa, Acox3, Mrfap1,
Jakmip1, Stx18, Bod1l, Gm43020, Gm43184, Gm43183, Gm42983, Dhx15, 9230114K14Rik, Rbpj, Gm43721, Klf3, Fam114a1, Mir574, Wdr19, Gm42646, Rhoh, Txk, Fryl, Fip1l1, Ppat, Paics, Mir5098, Stap1, Parm1,
Sdad1, Cxcl10, Scarb2, Ccng2, Mrpl1, Hnrnpd, Sec31a, Aff1, Gm43302, Gbp6, Lrrc8d, Gfi1, ENSMUSG00000090030, Mtf2, Dr1, Zfp1007, Gtpbp6, Chfr, Fbrsl1, Gm42596, Ddx51, Noc4l, Gm17122, Coro1c, Myo1h,
Kctd10, Ube3b, ENSMUSG00000086302, Gm13842, Med13l, Anapc7, P2rx7, Tmem120b, Rhof, Bcl7a, ENSMUSG00000087336, Zcchc8, Aacs, Slc15a4, Gm43474, Psph, Cct6a, Sbds, Tyw1, Gtf2ird2, Abhd11, Bud23, Dnajc30, Baz1b, Nsun5,
Hip1, Rhbdd2, Styxl1, Mdh2, Ywhag, Orai2, Myl10, Plod3, Znhit1, Srrt, Zfp157, Zfp68, Gm42815, Ints1, Gm42423, Brat1, Actb, Spdye4b, Rbak, Zfp12, Daglb, Aimp2, ENSMUSG00000079109, Tecpr1, Gm43267,
Arpc1a, D5Ertd605e, ENSMUSG00000108207, Gm15411, Gm24105, ENSMUSG00000105790, Alox5ap, ENSMUSG00000107271, Gm20488, Vps50, A430035B10Rik, Phf14, Tmem106b, Tes, Gm15473, Lsm8, ENSMUSG00000106874, Ndufa5, Asb15, Zfp800, Snd1, Rbm28, Gm26021, Ahcyl2, Klhdc10,
Cep41, ENSMUSG00000087356, Slc35b4, Zc3hav1, Ubn2, Luc7l2, Agk, Ssbp1, Trbv1, Gm38276, Trbv12-1, Trbv12-2, Casp2, Zyx, Rny3, Pdia4, Zfp398, Zfp775, Gimap7, Gm28053, ENSMUSG00000044867, ENSMUSG00000107916, Gm6559, Hpgds, Gadd45a,
E230016M11Rik, Il12rb2, Eif2ak3, Gm44174, Gm44175, Cd8a, Kdm3a, Mrpl35, Capg, Mrpl19, Pole4, Dguok, Dusp11, 4930553P18Rik, Snrpg, Pcyox1, ENSMUSG00000101655, Aak1, Nfu1, Ccdc174, Gm44712, Lrig1, Uba3, Arl6ip5, Gm44108,
Itpr1, Il17re, Creld1, Atg7, Rpl32, Snora7a, Zfand4, Hnrnpf, Bms1, Ccdc77, Gm44148, Phc1, Slc2a3, Gm5112, Pex5, Grcc10, Rnu7, Lrrc23, Cops7a, Ing4, Gm44597, Tapbpl, Cd27, 4930417O13Rik, Rad51ap1,
Ferry3, Parp11, 2310001H17Rik, Gm47861, Clec12a, Etv6, Crebl2, Atf7ip, Gm44140, H2aj, ENSMUSG00000105415, Art4, Arhgdib, Cmas, St8sia1, ENSMUSG00000087277, Gm44428, Fgfr1op2, Ints13, Klhl42, Sinhcaf, ENSMUSG00000085355, Hspbp1, Isoc2b, Zfp524,
Fiz1, Gm44973, Zfp784, U2af2, Gm45133, Zfp787, Gm45841, Gm36371, Rps5, Trim28, Ube2m, Ccdc9, Gm45508, Tmem160, Ap2s1, Slc1a5, Prkd2, 9330104G04Rik, Calm3, Sympk, Vasp, Trappc6a, Bloc1s3, Zfp180, Irgq,
Gm53033, Xrcc1, Phldb3, Zfp574, Dedd2, Erf, Lipe, 4732471J01Rik, Ccdc97, Hnrnpul1, Snrpa, Actmap, Coq8b, Sptbn4, Blvrb, Zfp59, Zfp607a, Zfp974, Zfp780b, Timm50, Plekhg2, Hnrnpl, Gm44699, Rasgrp4, Yif1b,
Gm44632, Zfp74, ENSMUSG00000063623, Zfp568, Gm26920, Zfp566, Zfp260, Hcst, Nfkbid, Hspb6, Proser3, Mir9769, Lsr, Fam187b, Gramd1a, Gpi1, Cep89, Faap24, Pdcd5, 1600014C10Rik, Zfp788, Atf5, ENSMUSG00000074141, Nup62, Med25,
Irf3, Bcl2l12, Nosip, Prrg2, Cd37, Sphk2, Rpl18, Gm5331, Gm45282, Klf13, Tm2d3, ENSMUSG00000086628, Gm44686, Chd2, Slco3a1, Akap13, Klhl25, Aen, Zfp710, Gm45206, Vps33b, Sec11a, Efl1, Saxo2, Il16,
Zfand6, Eed, E230029C05Rik, Picalm, 2310010J17Rik, Tmem126a, Gm44907, Ccdc90b, Rab30, ENSMUSG00000074024, Prcp, Kctd14, Aamdc, Rsf1, ENSMUSG00000055446, Emsy, Arrb1, Slco2b1, ENSMUSG00000109002, Rnf169, Atg16l2, Trim34a, Trim12a, Gm15133, Taf10,
Or2ag18, Tmem41b, Zfp143, ENSMUSG00000073867, Swap70, Eif4g2, Zbed5-ps, Usp47, Snord14a, Rps13, Gm44777, Smg1, 4930583K01Rik, Gm23229, Slc68a2, Cdr2, Kdm8, Lat, Cln3, Sgf29, 2510046G10Rik, Bola2, Slx1b, Coro1a, Ppp4c,
Pagr1a, Pagr1b, Maz, Spn, Dctpp1, ENSMUSG00000108760, Zfp747, Fbrs, Bcl7c, Mir762, Fus, ENSMUSG00000108437, Itgam, Gm22809, ENSMUSG00000108596, Mcmbp, Acadsb, Ikzf5, Chst15, ENSMUSG00000109137, Abraxas2, Or13a19, Or12j3, Phrf1, Taldo1,
Rplp2, Tspan32os, Nap1l4, Cars1, ENSMUSG00000086828, Nadsyn1, Dhcr7, Trappc5, Gm45231, 3930402G23Rik, Gm16350, Tacc1, Ash2l, Gm45267, Saraf, Gm29243, Dusp4, Lrp2bp, Ankrd37, Casp3, Primpol, Irf2, Gm16675, Cdkn2aip, E030037K01Rik,
Fbxo8, Cep44, Ints10, Zfp930, Use1, Dda1, Mvb12a, Pgls, Ap1m1, Eps15l1, Gm45779, Nwd1, Hmgxb4, Zfp827, Tecr, Adgre5, Mir27a, Mir24-2, Mir23a, Gm26532, Mir3074-2, D8Ertd738e, Yju2b, Calr, ENSMUSG00000087685,
Trir, Neto2, Mir8109, Cnep1r1, Nkd1, Cyld, Adgrg1, Dync1li2, ENSMUSG00000110630, Atp6v0d1, ENSMUSG00000104168, Dus2, Ddx28, ENSMUSG00000102271, Psmd7, Dhodh, Ist1, Ap1g1, Il34, ENSMUSG00000085068, Cog4, Sf3b3, Rfwd3, Adat1, Mon1b,
Nudt7, Wwox, Maf, Dynlrb2, Taf1c, Mir7687, Map1lc3b, Klhdc4, ENSMUSG00000077421, Slc7a5, ENSMUSG00000074052, Gm37497, Piezo1, Spg7, Rpl13, ENSMUSG00000064450, Spata2l, Nup133, Gm45890, Egln1, Gm26759, Gm10722, Gm11168, Alkbh8, Kbtbd3,
Aasdhppt, Birc2, Cfap300, Ccdc82, Mtmr2, Cep57, Fam76b, Sesn3, Zfp317, Zfp560, ENSMUSG00000110910, Zfp846, Pin1, Dnmt1, Fdx2, Gm49373, Ilf3, Smarca4, Swsap1, Acp5, Zfp809, Rp9, Prdm10, 4930517E14Rik, Nfrkb,
Tmem218, Siae, Spa17, Gm48710, ENSMUSG00000086360, ENSMUSG00000111283, Thy1, Rnf26, Gm26737, Gm49380, Cbl, Hinfp, Vps11, Bcl9l, Gm47205, Ddx6, Cd3g, Cd3d, Gm48720, Cd3e, Il10ra, Bud13, Arhgap20, Fdx1, 4930550C14Rik,
Ube2q2, Hmg20a, Peak1, Neil1, Pkm, Myo9a, Senp8, Gm20275, Anp32a, Dis3l, Hacd3, Dpp8, ENSMUSG00000095738, Mtfmt, Oaz2, Trip4, Snx1, Ciao2a, Usp3, Lactb, ENSMUSG00000089450, Ice2, B230323A14Rik, Rnf111, Mindy2,
ENSMUSG00000098959, Gm27255, Tex9, Rab27a, Arpp19, Mapk6, Cilk1, C920006O11Rik, Ttk, Dop1a, Gm29395, Slc9a9, Pxylp1, Faim, Cep70, Gm38327, Srprb, ENSMUSG00000085168, Wdr82, Rpl29, Dcaf1, Hemk1, Hyal2, Gm9917, Hyal3,
Naa80, Rbm6, Ip6k2, Nme6, ENSMUSG00000070282, Cdc25a, Map4, Setd2, Ccdc12, Gm42470, Prss43, Ccrl2, Arpp21, Clasp2, Ubp1, 4930520O04Rik, Ccr4, ENSMUSG00000052724, Cmc1, Gm17399, Oxsr1, Acaa1a, Exog, 4930516B21Rik, Csrnp1,
5830454E08Rik, ENSMUSG00000111533, Nktr, Gm47134, Tmem42, Gm9856, Gm49323, Sacm1l, Ccr9, Gpkow, Otud5, Suv39h1, Gm6787, Mid1ip1, 1810030O07Rik, Usp9x, Ddx3x, Fundc1, Ndufb11, Rbm10, Zfp300, Nkrf, Septin6, Lamp2, Mcts1,
Rbmx2, Enox2, ENSMUSG00000086173, Pabir2, Rtl8c, Arhgef6, Rbmx, Bcap31, Abcd1, Idh3g, Ssr4, Naa10, Vbp1, Pola1, Eif2s3x, Igbp1, Foxo4, Med12, Pin4, ENSMUSG00000098262, Zdhhc15, P2ry10, Chm, Diaph2, Cenpi,
Tceal1, Morf4l2, Tsc22d3, Acsl4, Lhfpl1, Vcf2, Maged2, Gnl3l, Fam120c, A230072E10Rik, Hsd17b10, Ribc1, Smc1a, Sat1, Phka2, Gm1720, Gm15232, Msl3, Rb1cc1, ENSMUSG00000090031, ENSMUSG00000097797, Vcpip1, Gm39590, Sgk3, Snhg6,
Tram2, Gm28287, Gm7094, ENSMUSG00000099343, Kcnq5, Mir30a, Lmbrd1, Bag2, Imp4, Vma22, ENSMUSG00000101223, Fam168b, Gm33222, ENSMUSG00000104201, Uggt1, Arid5a, Cnnm3, ENSMUSG00000103159, Aff3, Rnf149, Il1rl2, Fhl2, ENSMUSG00000100701, ENSMUSG00000101395, Tpp2,
Tex30, ENSMUSG00000101702, Nabp1, Stat4, Stat1, Osgepl1, Gm37863, Ankrd44, Maip1, Tyw5, Ppil3, Nif3l1, Ndufb3, Hycc2, Fzd7, Wdr12, Cyp20a1, Klf7, Creb1, Fzd5, Pikfyve, Bard1, ENSMUSG00000094655, ENSMUSG00000093956, Xrcc5,
Smarcal1, Tns1, Rufy4, Gm37931, Catip, Ttll4, Cnppd1, Retreg2, Glb1l, Stk16, A630095N17Rik, Dnajb2, Gm28294, Dnpep, Chpf, Tmem198, Stk11ip, Ap1s3, A630001G21Rik, Itm2c, Gm28884, Ptma, Pde6d, Kcnj13, Dgkd,
Gm15371, Gm19589, Gm29336, Gm29335, Ramp1, Hes6, Dusp28, Rnpepl1, 5033417F24Rik, D2hgdh, St8sia4, Gin1, Ppip5k2, Relch, Pign, Phlpp1, Gm20753, ENSMUSG00000103348, Bcl2, Serpinb5, Tmem177, Ccdc93, Ddx18, Actr3, Srgap2,
Fam72a, Slc41a1, Rab29, Rbbp5, 6030442K20Rik, Mdm4, Gm29257, Pik3c2b, Ppp1r15b, Gm26616, Snrpe, Zbed6, Zc3h11a, Btg2, Syt2, Phlda3, Lad1, Tmem9, Inava, Zfp281, Platr23, Dennd1b, Gm37045, B3galt2, Uchl5,
Ro60, Rgs2, Gm29188, Ivns1abp, ENSMUSG00000100954, Rnf2, ENSMUSG00000103238, 2810414N06Rik, 1700025G04Rik, Rgl1, Gm38009, Gm46246, Npl, Rnasel, Rgsl1, Gm9530, Ier5, Stx6, Lhx4, Tor1aip1, Tor1aip2, Tor3a, Fam20b, ENSMUSG00000101905, 4930562F07Rik,
Mrps14, Prdx6, Tnfsf4, Gm37638, Gm7496, Prrc2c, Scyl3, Mettl18, Firrm, Slc19a2, Mpc2, Dcaf6, Mpzl1, Creg1, Gm16565, Pou2f1, Gm26665, Tada1, Pogk, Aldh9a1, Uhmk1, 4930500M09Rik, Atf6, ENSMUSG00000053925, Fcgr3,
Ufc1, Ncstn, Copa, Dcaf8, ENSMUSG00000104351, Cfap45, 4933439K11Rik, Or10l1-ps1, Gm37519, Gm26801, Desi2, Hnrnpu, Ahctf1, ENSMUSG00000073486, Psen2, Gm31728, H3f3a, H3f3aos, Ephx1, Nvl, Cnih4, Wdr26, Lbr, Gm5533, Srp9,
Fbxo28, Trp53bp2, ENSMUSG00000073482, ENSMUSG00000104022, Dusp10, 1700056E22Rik, Smyd2, Rps6kc1, Tatdn3, Nsl1, D730003I15Rik, ENSMUSG00000102246, 1700034H15Rik, Hsd11b1, Camk1g, Cr1l, Zbtb2, Ipcef1, Ulbp1, Pcmt1, Zc3h12d, Gm30906, Shprh, Gm48723, Utrn,
Phactr2, Hivep2, ENSMUSG00000019865, Vta1, Heca, ENSMUSG00000091367, Arfgef3, Gm32926, Gm48546, ENSMUSG00000110958, ENSMUSG00000111227, ENSMUSG00000110967, Sgk1, Akap7, L3mbtl3, Echdc1, ENSMUSG00000110830, Rnf146, Gm30698, Hint3, Ncoa7, Rwdd1, Gm48045, Calhm6, Tspyl4,
Hdac2, Marcks, Gtf3c6, Amd1, Cdk19, ENSMUSG00000038491, Zbtb24, Mical1, Cd164, Snx3, ENSMUSG00000086434, Sec63, Scml4, Pdss2, Hace1, Cep85l, Gm47641, Tbc1d32, P4ha1, Mcu, ENSMUSG00000071280, Micu1, Ddit4, Slc29a3, Ppa1,
Supv3l1, 4930507D05Rik, Srgn, Ddx50, Hnrnph3, Pbld2, Dnajc12, Ctnna3, 1110002J07Rik, Gm26576, Reep3, Ado, Arid5b, Ube2d1, Ipmk, Rab36, Adora2a, Upb1, Snrpd3, Gucd1, Derl3, Dip2a, Pcnt, Pcbp3, Ube2g2,
Trappc10, Agpat3, ENSMUSG00000112641, Rrp1, Cstb, Tpgs1, Rnf126, Prss57, Med16, ENSMUSG00000095023, Tmem259, Abca7, Gpx4, Midn, Ndufs7, Rps15, Gm15124, Gm15123, Abhd17a, Gm29093, Mknk2, Sf3a2, Plekhj1, Tmprss9, Zfr2,
Nfic, S1pr4, Tle6, BC025920, Zfp938, Washc4, Appl2, Polr3b, ENSMUSG00000097309, Fhl4, Tmem263, Abtb3, Pwp1, 1810014B01Rik, Ttc41, ENSMUSG00000054027, Arl1, Gm4925, Gas2l3, Cfap54, Cdk17, Mir1931, Elk3, Lta4h, ENSMUSG00000087798,
Nr2c1, Tmcc3, Poc1b, Gm48768, Galnt4, Gm34574, Tmtc2, Ppp1r12a, E2f7, Zdhhc17, ENSMUSG00000111968, Glipr1, Tmem19, Rap1b, ENSMUSG00000112470, Cand1, Helb, Tmbim4, ENSMUSG00000111926, Gm35696, Xpot, Rxylt1, Gm48875, Ppm1h, Mir8104,
Gm47582, Gm36208, Mirlet7i, ENSMUSG00000112237, Cdk4, Os9, B4galnt1, Dctn2, Ddit3, ENSMUSG00000092384, LOC139637967, Arhgap9, R3hdm2, Naca, Snord59a, ENSMUSG00000093245, Mir677, Baz2a, Spryd4, Timeless, Cs, Nabp2, Rnf41, Myl6, Cdk2,
Dgka, Pym1, Ormdl2, Sarnp, Gdf11, Bloc1s1, Limk2, Morc2a, Tug1, Slc35e4, Osm, Mtmr3, Dbnl, Gm11966, Ppia, H2az2, ENSMUSG00000086839, Purb, ENSMUSG00000085652, Fignl1, Actr2, Sertad2, Gm23582, Wdpcp, Mdh1,
Gm20456, ENSMUSG00000077621, B3gnt2, Xpo1, ENSMUSG00000085167, Fancl, Vrk2, ENSMUSG00000068314, Rtn4, Psme4, Asb3, Erlec1, Gm12107, Nprl3, Efcab9, Spdl1, ENSMUSG00000082309, Mat2b, Ccng1, Ccnjl, 4930597A21Rik, Clint1, Med7, Zfp62, Rnf130,
Maml1, Canx, Hnrnph1, Nhp2, Jade2, Xtbd1, Ube2b, Gm12204, Hspa4, Gm11188, Uqcrq, Kif3a, A430108G06Rik, Rad50, Mir7671, Fnip1, Ccdc69, Gm2a, Atox1, G3bp1, Sap30l, 2010001A14Rik, Larp1, Cnot8, Zfp672,
ENSMUSG00000087347, Or5af1, Or9e1, Gm12258, Zfp39, ENSMUSG00000086063, Btnl10, H2bc26, Trim17, H2ac25, ENSMUSG00000106175, Trim11, 2310058D17Rik, Arf1, Cops3, 4930412M03Rik, Srebf1, ENSMUSG00000098349, Llgl1, Flii, Mief2, Mir5100, Top3a, Smcr8, Aldh3a2,
Ulk2, Akap10, Pigl, Trpv2, Snord49b, Snord49a, 2410006H16Rik, Zfp286, Fbxw10, Stx8, Cfap52, Gm12305, Borcs6, ENSMUSG00000072809, Tmem107, Snord118, 9130213A22Rik, Cntrob, Trappc1, Kcnab3os, Trp53, Atp1b2, Chrnb1, Nlgn2, Tmem256,
Xaf1, Spns3, Tsr1, Srr, Smg6, Hic1, Ovca2, Slc43a2, ENSMUSG00000109715, ENSMUSG00000085088, Ywhae, Dbil5, Gemin4, Nxn, Abr, Blmh, Git1, Gm10392, Taok1, Nufip2, Traf4, Nek8, Tlcd1, Rpl23a, ENSMUSG00000065676,
Lgals9, Ksr1, Nf1, ENSMUSG00000070354, Evi2a, Rab11fip4, ENSMUSG00000084969, Suz12, Tefm, Cdk5r1, Rffl, Slfn9, Slfn3, ENSMUSG00000083161, Slfnlnc, Ap2b1, Taf15, Ccl4, Dhrs11, 4930502E09Rik, Myo19, Pigw, Appbp2, Appbp2os, Ppm1d,
Bcas3, ENSMUSG00000088091, Gm26439, Rps6kb1, Tom1l1, Nme2, Spag9, Ankrd40, Mrpl27, Eme1, Xylt2, Gm11542, Itga3, Spop, Phb1, Zfp652, Zfp652os, Abi3, Gngt2, ENSMUSG00000085578, 4833417C18Rik, Ube2z, Atp5mc1, Nfe2l1, Pnpo
